Organism: Schizosaccharomyces pombe
Source: Gene Ontology annotations
Aspect: biological process
Evidence codes: IBA biological aspect of ancestor

Genes annotated directly (2):
- elo1: involved in, IBA
- elo2: involved in, IBA

GO term: fatty acid elongation, polyunsaturated fatty acid
Elongation of a fatty acid chain into which two or more C-C double bonds have been introduced.
Identifier: GO:0034626
Parent terms: is a fatty acid elongation, unsaturated fatty acid
